Organism: Mus musculus
Source: Enrichr library MGI Mammalian Phenotype Level 4 2024
Set type: genes associated with a phenotype
Resource: http://www.informatics.jax.org/

Genes (16):
Slc4a2, Ros1, Kit, Nell2, Agbl5, Fshr, Pltp, Cep78, Lgr4, Baz1a, Pax8, Lhcgr, Kpna6, Ido1, Iqcg, Pla2g3

Set: Abnormal Caput Epididymis Morphology MP:0002660
